microRNA set: FAM209A
Species: Homo sapiens
Database: miEAA, miRTarBase mature

microRNAs (1):
- hsa-miR-142-3p
